# MP_DECREASED_NERVOUS_SYSTEM_DOPAMINE_LEVEL

Organism: Mus musculus
Source: MSigDB 2026.2.Mm, Mammalian Phenotype Ontology

reduced concentration of dopamine in the one or more tissues or fluids of the nervous system

Members (8):
Cdh2, Dnajc12, Gch1, Gpr88, Lrtm2, Pah, Ppargc1a, Th

Exact source: MP:0020875
